Organism: Bos taurus
Source: Gene Ontology annotations
Aspect: cellular component
Evidence codes: IBA biological aspect of ancestor; IEA electronic annotation; ISS sequence or structural similarity

Genes annotated directly (4):
- IGF1 (insulin like growth factor 1): located in, IEA; ISS
- MYH10 (myosin heavy chain 10): located in, ISS
- NKD2 (NKD inhibitor of WNT signaling pathway 2): located in, IEA
- UNC13D (unc-13 homolog D): is active in, IBA | located in, IEA

Genes annotated directly: is active in, IBA (12):
G3MYK6, RAB27B, SYT1, SYT10, SYT12, SYT15B, SYT17, SYT3, SYT8, SYTL2, SYTL3, SYTL5

Further genes annotated to more specific terms (128):
- A0A3Q1LRT3
- A0AAA9T8B8
- A0AAA9TZG1
- A0ABI0NTC0
- AMPH (amphiphysin)
- AP2M1 (adaptor related protein complex 2 subunit mu 1)
- ARPC2 (actin related protein 2/3 complex subunit 2)
- ATP2B1 (ATPase plasma membrane Ca2+ transporting 1)
- ATP6AP1 (ATPase H+ transporting accessory protein 1)
- ATP6AP2 (ATPase H+ transporting accessory protein 2)
- ATP6V0A1 (ATPase H+ transporting V0 subunit a1)
- ATP6V0C (ATPase H+ transporting V0 subunit c)
- ATP6V0E2 (ATPase H+ transporting V0 subunit e2)
- ATP6V1B2 (ATPase H+ transporting V1 subunit B2)
- ATP6V1C1 (ATPase H+ transporting V1 subunit C1)
- ATP6V1E1 (ATPase H+ transporting V1 subunit E1)
- ATP6V1F (ATPase H+ transporting V1 subunit F)
- ATP6V1G1 (ATPase H+ transporting V1 subunit G1)
- ATP6V1G2 (ATPase H+ transporting V1 subunit G2)
- ATP6V1G3 (ATPase H+ transporting V1 subunit G3)
- BDNF (brain derived neurotrophic factor)
- BLOC1S6 (biogenesis of lysosomal organelles complex 1 subunit 6)
- BORCS5 (BLOC-1 related complex subunit 5)
- CDK16 (cyclin dependent kinase 16)
- CLCN3 (chloride voltage-gated channel 3)
- CLTA (clathrin light chain A)
- CLTB (clathrin light chain B)
- COPS4 (COP9 signalosome subunit 4)
- CPLX3 (complexin 3)
- DLG2 (discs large MAGUK scaffold protein 2)
- DLG4 (discs large MAGUK scaffold protein 4)
- DNAJC5 (DnaJ heat shock protein family (Hsp40) member C5)
- DNM1L (dynamin 1 like)
- DTNBP1 (dystrobrevin binding protein 1)
- F1MHU6
- G3MZB6
- GAPDH (glyceraldehyde-3-phosphate dehydrogenase)
- GIPC1 (GIPC PDZ domain containing family member 1)
- GPR151 (G protein-coupled receptor 151)
- GRIN2A (glutamate ionotropic receptor NMDA type subunit 2A)
- ICA1 (islet cell autoantigen 1)
- KIRREL3 (kirre like nephrin family adhesion molecule 3)
- LAMP1 (lysosomal associated membrane protein 1)
- LAMP5 (lysosomal associated membrane protein family member 5)
- LGI3 (leucine rich repeat LGI family member 3)
- LOC101904627 (transmembrane protein 230-like)
- LRRK2 (leucine rich repeat kinase 2)
- MCTP1 (multiple C2 and transmembrane domain containing 1)
- MCTP2 (multiple C2 and transmembrane domain containing 2)
- MFF (mitochondrial fission factor)
- MME (membrane metalloendopeptidase)
- MT3 (metallothionein 3)
- NDEL1 (nudE neurodevelopment protein 1 like 1)
- NGF (nerve growth factor)
- NTF3 (neurotrophin 3)
- NTF4 (neurotrophin 4)
- OTOF (otoferlin)
- PARK7 (Parkinsonism associated deglycase)
- PHAF1 (phagosome assembly factor 1)
- PICALM (phosphatidylinositol binding clathrin assembly protein)
- PICK1 (protein interacting with PRKCA 1)
- PPT1 (palmitoyl-protein thioesterase 1)
- PRRT1 (proline rich transmembrane protein 1)
- PTPRS (protein tyrosine phosphatase receptor type S)
- RAB11B (RAB11B, member RAS oncogene family)
- RAB26 (RAB26, member RAS oncogene family)
- RAB3A (RAB3A, member RAS oncogene family)
- RAB3B (RAB3B, member RAS oncogene family)
- RAB3C (RAB3C, member RAS oncogene family)
- RAB5A (RAB5A, member RAS oncogene family)
- RAB6A (RAB6A, member RAS oncogene family)
- RABAC1 (Rab acceptor 1)
- RAC1 (Rac family small GTPase 1)
- RNF112 (ring finger protein 112)
- ROGDI (rogdi atypical leucine zipper)
- RPH3A (rabphilin 3A)
- SCAMP5 (secretory carrier membrane protein 5)
- SEMA4C (semaphorin 4C)
- SEPTIN1 (septin 1)
- SEPTIN4 (septin 4)
- SEPTIN5 (septin 5)
- SEPTIN8 (septin 8)
- SLC17A5 (solute carrier family 17 member 5)
- SLC17A6 (solute carrier family 17 member 6)
- SLC17A7 (solute carrier family 17 member 7)
- SLC17A8 (solute carrier family 17 member 8)
- SLC18A1 (solute carrier family 18 member A1)
- SLC18A2 (solute carrier family 18 member A2)
- SLC18A3 (solute carrier family 18 member A3)
- SLC18B1 (solute carrier family 18 member B1)
- SLC30A3 (solute carrier family 30 member 3)
- SLC32A1 (solute carrier family 32 member 1)
- SLC35D3 (solute carrier family 35 member D3)
- SLC6A17 (solute carrier family 6 member 17)
- SLC9B2 (solute carrier family 9 member B2)
- SNAPIN (SNAP associated protein)
- SNCA (synuclein alpha)
- STON1 (stonin 1)
- STX1A (syntaxin 1A)
- STX7 (syntaxin 7)
- SV2A
- SV2B
- SV2C
- SVOP (SV2 related protein)
- SYN1 (synapsin I)
- SYN2 (synapsin II)
- SYN3 (synapsin III)
- SYNDIG1 (synapse differentiation inducing 1)
- SYNGR2 (synaptogyrin 2)
- SYNGR3 (synaptogyrin 3)
- SYNGR4 (synaptogyrin 4)
- SYNPR (synaptoporin)
- SYP (synaptophysin)
- SYPL1 (synaptophysin like 1)
- SYPL2 (synaptophysin like 2)
- SYT2 (synaptotagmin 2)
- SYT7 (synaptotagmin 7)
- TH (tyrosine hydroxylase)
- TMED9 (transmembrane emp24 protein transport domain containing 9)
- TMEM163 (transmembrane protein 163)
- TMEM230 (transmembrane protein 230)
- TOR1A (torsin family 1 member A)
- TPRG1L (tumor protein p63 regulated 1 like)
- TRAPPC4 (trafficking protein particle complex subunit 4)
- TRIM9 (tripartite motif containing 9)
- VAMP1
- VAMP2
- ZNRF1 (zinc and ring finger 1)

GO term: exocytic vesicle
A transport vesicle that mediates transport from an intracellular compartment to the plasma membrane, and fuses with the plasma membrane to release various cargo molecules, such as proteins or hormones, by exocytosis.
Identifier: GO:0070382
Synonyms: exocytic constitutive secretory pathway transport vesicle; exocytotic vesicle
Parent terms: is a transport vesicle; is a secretory vesicle
Child terms with annotated genes: synaptic vesicle (129); endosome to plasma membrane transport vesicle (2); exocytic vesicle membrane (82)
